Organism: Homo sapiens
Source: miEAA, miRBase Seed family mature

microRNAs (3):
hsa-miR-185-5p, hsa-miR-4306, hsa-miR-4644

microRNA set: GGAGAGA
